Disease: autosomal dominant nonsyndromic deafness 22
Species: Xenopus laevis
Database: Alliance of Genome Resources disease annotations
Description: An autosomal dominant nonsyndromic deafness that is characterized by postlingual onset with high frequency progressive hearing loss and has material basis in mutation in the MYO6 gene on chromosome 6q14.
Identifier: DOID:0110552
Synonyms: autosomal dominant deafness 22; AUTOSOMAL DOMINANT NONSYNDROMIC HEARING LOSS 22; deafness, autosomal dominant nonsyndromic sensorineural 22; DFNA 22; DFNA22
Parent terms: is a autosomal dominant nonsyndromic deafness; is a familial hypertrophic cardiomyopathy
Evidence codes: IEA electronic annotation

Associated genes (2):
- myo6.S (myosin VI S homeolog): implicated via orthology, IEA based on MYO6 (Hsa)
- myo6.L (myosin VI L homeolog): implicated via orthology, IEA based on MYO6 (Hsa)
